Organism: Saccharomyces cerevisiae S288C
Source: Saccharomyces Genome Database phenotype annotations

Genes whose perturbation gives this phenotype (4):
- SNF1 (AMP-activated serine/threonine-protein kinase catalytic subunit SNF1): null, homozygous diploid, low nitrogen (SLAD), elevated levels of InsP8 relative to wt under conditions of low nitrogen availability PMID:29939992
- KCS1 (inositol polyphosphate kinase KCS1): overexpression, homozygous diploid, low nitrogen (SLAD), elevated levels of InsP8 relative to wt under conditions of low nitrogen availability PMID:29939992
- KSS1 (mitogen-activated serine/threonine-protein kinase KSS1): null, homozygous diploid, low nitrogen (SLAD), elevated levels of InsP8 relative to wt under conditions of low nitrogen availability PMID:29939992
- FUS3 (mitogen-activated serine/threonine-protein kinase FUS3): null, homozygous diploid, low nitrogen (SLAD), elevated levels of InsP8 relative to wt under conditions of low nitrogen availability PMID:29939992

Phenotype: chemical compound accumulation: increased (1D-myo-inositol bis(diphosphate) tetrakisphosphate)
Parent terms: is a chemical compound accumulation: increased
